Set: IGG DIGALACTOSYLATION PHENOTYPES (MULTIVARIATE ANALYSIS)
Species: Homo sapiens
Database: Enrichr library GWAS Catalog 2025
Set type: genes mapped to variants associated with a trait
Resource: https://www.ebi.ac.uk/gwas

Genes (9):
- DERL3 (derlin 3)
- ELL2 (elongation factor for RNA polymerase II 2)
- FUT8 (fucosyltransferase 8)
- IKZF1 (IKAROS family zinc finger 1)
- MGAT3 (beta-1,4-mannosyl-glycoprotein 4-beta-N-acetylglucosaminyltransferase)
- SMARCB1 (SWI/SNF related BAF chromatin remodeling complex subunit B1)
- ST6GAL1 (ST6 beta-galactoside alpha-2,6-sialyltransferase 1)
- SYNGR1 (synaptogyrin 1)
- TAB1 (TGF-beta activated kinase 1 (MAP3K7) binding protein 1)
